Organism: Danio rerio
Source: FishEnrichr library GO Biological Process GeneRIF
Set type: genes linked to the term through PubMed papers that mention both

Genes (19):
192346, ctsk, fgf3, fgf8a, gcm2, gli1, gpc4, has2, hmgcs1, ihha, kif5ba, panx3, pth1a, ptk2ab, scfd1, shha, wls, wnt5b, wnt9a

Set: chondrocyte differentiation (GO:0002062)
